Disease: alcoholic gastritis
Species: Caenorhabditis elegans
Database: Alliance of Genome Resources disease annotations
Identifier: DOID:8680
Synonyms: alcoholic gastritis, with hemorrhage; alcoholic gastritis, without mention of hemorrhage
Parent terms: is a gastritis
Evidence codes: IEA electronic annotation

Associated genes (1):
- gsr-1 (Glutathione reductase, mitochondrial): marker via orthology, IEA based on Gsr (Rno)
